Set: PACSIN1
Species: Homo sapiens
Database: Harmonizome dataset Pathway Commons Protein-Protein Interactions
Description: protein kinase C and casein kinase substrate in neurons 1.  (NCBI Entrez Gene Database, 29993)
Link: http://www.ncbi.nlm.nih.gov/gene/29993
Set type: interacting protein
Association: protein-protein associations from low-throughput or high-throughput protein-protein interaction data
Measurement: association by data aggregation

Genes (41):
ANKRD24 APBB1IP ARHGAP17 ARPC1A ARPC1B ARPC5 ARPC5L ASAP1 CARS1 COBL COBLL1 CYFIP2 DNM1 DNM2 EHBP1 FASLG FTH1 GAS7 HSPA1B HSPA8 HTT KAT7 KHDRBS1 MICALL1 NELFB
PACSIN2 PACSIN3 PAK6 POT1 PPP2R1A RTKN2 SOS1 SPTBN1 SYNJ1 SYNM TPM4 TRPV4 WAS WASF2 WASL WIPF1
